Organism: Saccharomyces cerevisiae S288C
Source: Saccharomyces Genome Database phenotype annotations

Genes whose perturbation gives this phenotype (1):
- PDR3 (drug-responsive transcription factor PDR3): null, classical genetics PMID:11906193

Phenotype: resistance to chemicals: normal (2,4-D)
Parent terms: is a resistance to chemicals: normal
